pheromone receptor activity
Caenorhabditis elegans, Gene Ontology annotations

Combining with a pheromone to initiate a change in cell activity. A pheromone is a substance used in olfactory communication between organisms of the same species eliciting a change in sexual or social behavior.

Identifier: GO:0016503
Parent terms: is a G protein-coupled receptor activity
Aspect: molecular function
Evidence codes: IMP mutant phenotype

Genes annotated directly (1):
- srx-43 (Serpentine receptor class X-43): enables, IMP PMID:27799655
